Gene set: glutamine family amino acid catabolic process (GO:0009065)
Species: Danio rerio
Database: FishEnrichr library GO Biological Process 2018
Set type: genes annotated to a Gene Ontology biological process

Genes (11):
- aspg (asparaginase homolog (S. cerevisiae))
- gls2a (glutaminase 2a (liver, mitochondrial))
- glsa (glutaminase a)
- glsb (glutaminase b)
- glsl (glutaminase like)
- nos1 (nitric oxide synthase 1 (neuronal))
- nos2a (nitric oxide synthase 2a, inducible)
- nos2b (nitric oxide synthase 2b, inducible)
- si:ch211-209a2
- si:dkey-102c8
- si:dkey-9i23
